Organism: Homo sapiens
Source: Harmonizome dataset DISEASES Text-mining Gene-Disease Association Evidence Scores
Set type: disease
Association: gene-disease associations from automated text-mining of biomedical literature
Measurement: association by text-mining

Genes (15):
KLK7, KNTC1, TOP3A, DSG1, SMPD1, MS4A2, MMP8, CARD17P, GBA1, ALK, GOT1, DAXX, ALLC, GOT2, ALB

Set: occupational dermatitis
